Gene list: CISH
Species: Homo sapiens
Database: Harmonizome dataset Pathway Commons Protein-Protein Interactions
Description: cytokine inducible SH2-containing protein. The protein encoded by this gene contains a SH2 domain and a SOCS box domain. The protein thus belongs to the cytokine-induced STAT inhibitor (CIS), also known as suppressor of cytokine signaling (SOCS) or STAT-induced STAT inhibitor (SSI), protein family. CIS family members are known to be cytokine-inducible negative regulators of cytokine signaling. The expression of this gene can be induced by IL2, IL3, GM-CSF and EPO in hematopoietic cells. Proteasome-mediated degradation of this protein has been shown to be involved in the inactivation of the erythropoietin receptor. Multiple transcript variants encoding different isoforms have been found for this gene. [provided by RefSeq, Aug 2008] (NCBI Entrez Gene Database, 1154)
Link: http://www.ncbi.nlm.nih.gov/gene/1154
Set type: interacting protein
Association: protein-protein associations from low-throughput or high-throughput protein-protein interaction data
Measurement: association by data aggregation

Genes (38):
- BCL2L11 (BCL2 like 11)
- CCNC (cyclin C)
- CCNE1 (cyclin E1)
- CSF2RB (colony stimulating factor 2 receptor subunit beta)
- CSF3R (colony stimulating factor 3 receptor)
- CUL2 (cullin 2)
- CUL5 (cullin 5)
- DYNLL1 (dynein light chain LC8-type 1)
- EGFR (epidermal growth factor receptor)
- ELOB (elongin B)
- ELOC (elongin C)
- EPOR (erythropoietin receptor)
- ERBB2 (erb-b2 receptor tyrosine kinase 2)
- ETV5 (ETS variant transcription factor 5)
- GHR (growth hormone receptor)
- HNF1A (HNF1 homeobox A)
- HNF4A (hepatocyte nuclear factor 4 alpha)
- HSPA6 (heat shock protein family A (Hsp70) member 6)
- IL2 (interleukin 2)
- IL2RA (interleukin 2 receptor subunit alpha)
- IL2RB (interleukin 2 receptor subunit beta)
- IL2RG (interleukin 2 receptor subunit gamma)
- IL3RA (interleukin 3 receptor subunit alpha)
- JAK1 (Janus kinase 1)
- JAK2 (Janus kinase 2)
- JAK3 (Janus kinase 3)
- KIT (KIT proto-oncogene, receptor tyrosine kinase)
- LCK (LCK proto-oncogene, Src family tyrosine kinase)
- MAP3K7CL (MAP3K7 C-terminal like)
- MAX (MYC associated transcriptional regulator X)
- MYC (MYC proto-oncogene, bHLH transcription factor)
- MYD88 (MYD88 innate immune signal transduction adaptor)
- PRKCA (protein kinase C alpha)
- PRKCB (protein kinase C beta)
- PRKCQ (protein kinase C theta)
- PRLR (prolactin receptor)
- RACK1 (receptor for activated C kinase 1)
- SMAD2 (SMAD family member 2)
